RNA polymerase III complex
Candidozyma auris, Gene Ontology annotations

RNA polymerase III, one of three nuclear DNA-directed RNA polymerases found in all eukaryotes, is a multisubunit complex; typically it produces 5S rRNA, tRNAs and some of the small nuclear RNAs. Two large subunits comprise the most conserved portion including the catalytic site and share similarity with other eukaryotic and bacterial multisubunit RNA polymerases. The remainder of the complex is composed of smaller subunits (generally ten or more), some of which are also found in RNA polymerase I and others of which are also found in RNA polymerases I and II. Although the core is competent to mediate ribonucleic acid synthesis, it requires additional factors to select the appropriate template.

Identifier: GO:0005666
Synonyms: DNA-directed RNA polymerase III complex
Parent terms: is a DNA-directed RNA polymerase complex; is a nuclear protein-containing complex
Aspect: cellular component
Evidence codes: IEA electronic annotation

Genes annotated directly (1):
- CJI97_001572: part of, IEA
